SLC31A2 (Homo sapiens): relations recorded in MSigDB transcription factor motif sets

SLC31A2 has its expression controlled by ESRRA; MAX; MYC; RUNX1; RUNX2; TEAD1.